Organism: Mus musculus
Source: RegNetwork

Targets (59):
Hnf4g, Nr2f6, Cyp8b1, Cyp7a1, Ppard, Nr2e1, Nr1i3, Slc10a1, Nr1d2, Foxo1, Esr2, Traf6, Med1, Dok1, Scd1, Prmt5, Cd300lf, Nr2c2ap, Nr5a1, Hnf4a, Nr1d1, Esrrg, Rxra, Smarca2, Klrb1c,
Srebf1, Pparg, Esrrb, Ptgs2, Vdr, Fgf15, Nr1i2, Atf6, Cd300a, Nr1h3, Slco1b2, Rorc, Irak1, Nr1h4, Smarca4, Csf1r, Cd22, Slco1a6, Nr4a2, Nr0b1, Rxrb, Rarg, Ppargc1a, Sirpa, Slco1a5,
Slco1a1, Nrbf2, Slco1a4, Rela, Dab1, Sirt1, Thrb, Nr4a1, Nr5a2

Regulator: Nr0b2 (nuclear receptor subfamily 0, group B, member 2)
